foot skin
Mus musculus, Alliance of Genome Resources curated wild-type expression

Identifier: EMAPA:18504
Parent terms: is a hindlimb skin; part of foot; part of autopod skin
Child terms with annotated genes: foot dermis (6); foot epidermis (9); hindlimb digit skin (20)
Aspect: anatomical structure

Genes expressed here (30):
- Tcf7l1 (transcription factor 7 like 1 (T cell specific, HMG box)): (TS28, knock-in reporter) PMID:25038042; (TS28, immunohistochemistry) PMID:25038042
- Ext1 (exostosin glycosyltransferase 1): (TS23, RNA in situ) PMID:21267068
- Fzd6 (frizzled class receptor 6): (TS24, knock-in reporter) PMID:21665003; (TS25, knock-in reporter) PMID:21665003; 1 more
- Gfra2 (glial cell line derived neurotrophic factor family receptor alpha 2): (TS28, immunohistochemistry) PMID:34338291
- En1 (engrailed 1): (TS27, RT-PCR) PMID:36745673
- Tpm1 (tropomyosin 1, alpha): (TS23, RNA in situ) PMID:21267068
- Shc4 (SHC (Src homology 2 domain containing) family, member 4): (TS24, immunohistochemistry) PMID:21117147
- Runx2 (runt related transcription factor 2): (TS26, RNA in situ) PMID:31874220
- Prmt1 (protein arginine N-methyltransferase 1): (TS23, RNA in situ) PMID:21267068
- Stc1 (stanniocalcin 1): (TS23, immunohistochemistry) PMID:11691643
- Krt8 (keratin 8): (TS28, immunohistochemistry) PMID:22103411
- Prrx2 (paired related homeobox 2): (TS23, RNA in situ) PMID:21267068
- Krt5 (keratin 5): (TS28, immunohistochemistry) PMID:25038042
- S100b (S100 protein, beta polypeptide, neural): (TS28, immunohistochemistry) PMID:22103411
- Asprv1 (aspartic peptidase, retroviral-like 1): (TS28, RT-PCR) PMID:16837463
- Atp6v1b1 (ATPase, H+ transporting, lysosomal V1 subunit B1): (TS23, RNA in situ) PMID:21267068
- Tac1 (tachykinin 1): (TS28, immunohistochemistry) PMID:1317267
- Krt14 (keratin 14): (TS23, RNA in situ) PMID:31874220; (TS26, RNA in situ) PMID:31874220
- Loricrin (loricrin cornified envelope precursor protein): (TS28, immunohistochemistry) PMID:16837463
- Pqbp1 (polyglutamine binding protein 1): (TS23, RNA in situ) PMID:16190883
- Calca (calcitonin/calcitonin-related polypeptide, alpha): (TS28, immunohistochemistry) PMID:1317267; (TS28, immunohistochemistry) PMID:34338291; 1 more
- Bambi (BMP and activin membrane-bound inhibitor): (TS23, RNA in situ) PMID:21267068
- C130021I20Rik (Riken cDNA C130021I20 gene): (TS23, RNA in situ) PMID:21267068
- Tbx3 (T-box 3): (TS23, RNA in situ) PMID:21267068
- Gfra1 (glial cell line derived neurotrophic factor family receptor alpha 1): (TS28, immunohistochemistry) PMID:34338291
- Stx18 (syntaxin 18): (TS23, RNA in situ) PMID:21267068
- Ngf (nerve growth factor): (TS23, RNA in situ) PMID:21267068
- Krt10 (keratin 10): (TS28, immunohistochemistry) PMID:16837463
- Tubb3 (tubulin, beta 3 class III): (TS28, immunohistochemistry) PMID:32088381
- Sbsn (suprabasin): (TS27, immunohistochemistry) PMID:32884021

Further genes annotated to more specific terms (24):
Hoxa13, Notch1, Gas1, Bmp7, Msx2, Dlx5, Lgr6, Bmp5, Atp1a1, Hoxc13, Akr1a1, Zfhx4, Gdf10, Col1a1, Ppp1r1a, Prr5l, Pde8b, Msx1, Lmx1b, Axin2, Irs2, Ecm1, Cdh2, Sall1
